# positive regulation of monocyte differentiation

Organism: Macaca mulatta
Source: Gene Ontology annotations
Aspect: biological process
Evidence codes: IBA biological aspect of ancestor; IEA electronic annotation

Any process that activates or increases the frequency, rate or extent of monocyte differentiation.

Genes annotated directly (1):
- IL34 (interleukin 34): involved in, IEA; IBA

Genes annotated directly: involved in, IEA (5):
CD4, CD74, ZFP36L1, FES, DCSTAMP

Identifier: GO:0045657
Synonyms: up regulation of monocyte differentiation; up-regulation of monocyte differentiation; upregulation of monocyte differentiation
Parent terms: is a positive regulation of myeloid leukocyte differentiation; is a regulation of monocyte differentiation
Regulates: positively regulates monocyte differentiation
